# central scotoma

Organism: Homo sapiens
Source: Harmonizome dataset HPO Gene-Disease Associations
Set type: phenotype
Association: gene-phenotype associations by mapping disease genes to disease phenotypes
Measurement: association by data aggregation

An area of depressed vision located at the point of fixation and that interferes with central vision. (Human Phenotype Ontology, HP_0000603)

Genes (9):
PROM1 TMEM126A RAB28 OPA1 CACNA1F MFN2 RBP3 MTRFR ABCA4

Link: http://compbio.charite.de/hpoweb/showterm?id=HP:0000603
